Gene set: vitiligo
Species: Homo sapiens
Database: Harmonizome dataset GeneRIF Biological Term Annotations
Description: A disorder consisting of areas of macular depigmentation, commonly on extensor aspects of extremities, on the face or neck, and in skin folds. Age of onset is often in young adulthood and the condition tends to progress gradually with lesions enlarging and extending until a quiescent state is reached. (Experimental Factor Ontology, EFO_0004208)
Set type: biological term
Association: gene-biological term associations from literature-supported statements describing functions of genes
Measurement: association by literature curation

Genes (108):
- IFNG (interferon gamma)
- HLA-A (major histocompatibility complex, class I, A)
- IL4 (interleukin 4)
- TGFBR2 (transforming growth factor beta receptor 2)
- PSMB8 (proteasome 20S subunit beta 8)
- FOXP1 (forkhead box P1)
- SIAE (sialic acid acetylesterase)
- FAS (Fas cell surface death receptor)
- HLA-DRB1 (major histocompatibility complex, class II, DR beta 1)
- HSPA4 (heat shock protein family A (Hsp70) member 4)
- SIRT1 (sirtuin 1)
- TSLP (thymic stromal lymphopoietin)
- PNOC (prepronociceptin)
- MSRA (methionine sulfoxide reductase A)
- IL6 (interleukin 6)
- HLA-G (major histocompatibility complex, class I, G)
- SOD3 (superoxide dismutase 3)
- RNASET2 (ribonuclease T2)
- DKK1 (dickkopf Wnt signaling pathway inhibitor 1)
- CDK5RAP1 (CDK5RAP1 mitochondrial tRNA methylthiotransferase)
- IL19 (interleukin 19)
- LTA (lymphotoxin alpha)
- MYG1 (MYG1 exonuclease)
- POMC (proopiomelanocortin)
- GSTP1 (glutathione S-transferase pi 1)
- ITGA5 (integrin subunit alpha 5)
- TGFB1 (transforming growth factor beta 1)
- AIRE (autoimmune regulator)
- IL2RA (interleukin 2 receptor subunit alpha)
- NR1H3 (nuclear receptor subfamily 1 group H member 3)
- EDNRA (endothelin receptor type A)
- TXNDC5 (thioredoxin domain containing 5)
- CD4 (CD4 molecule)
- NFE2L2 (NFE2 like bZIP transcription factor 2)
- CSF2 (colony stimulating factor 2)
- F2RL1 (F2R like trypsin receptor 1)
- IL17A (interleukin 17A)
- PTPN22 (protein tyrosine phosphatase non-receptor type 22)
- FRS2 (fibroblast growth factor receptor substrate 2)
- FOXO3 (forkhead box O3)
- EDNRB (endothelin receptor type B)
- MBL2 (mannose binding lectin 2)
- MLANA (melan-A)
- TH (tyrosine hydroxylase)
- HLA-B (major histocompatibility complex, class I, B)
- SMOC2 (SPARC related modular calcium binding 2)
- IDDM8 (insulin dependent diabetes mellitus 8)
- NLRP1 (NLR family pyrin domain containing 1)
- TRAF2 (TNF receptor associated factor 2)
- FOXP3 (forkhead box P3)
- TNF (tumor necrosis factor)
- ESR1 (estrogen receptor 1)
- IL1RN (interleukin 1 receptor antagonist)
- GZMB (granzyme B)
- GPX1 (glutathione peroxidase 1)
- PMEL (premelanosome protein)
- IL10 (interleukin 10)
- MIF (macrophage migration inhibitory factor)
- HLA-DRB4 (major histocompatibility complex, class II, DR beta 4)
- HLA-C (major histocompatibility complex, class I, C)
- CAT (catalase)
- TAP1 (transporter 1, ATP binding cassette subfamily B member)
- MTHFR (methylenetetrahydrofolate reductase)
- TYR (tyrosinase)
- CXCL9 (C-X-C motif chemokine ligand 9)
- CXCL8 (C-X-C motif chemokine ligand 8)
- PON1 (paraoxonase 1)
- PTGS2 (prostaglandin-endoperoxide synthase 2)
- ARNT (aryl hydrocarbon receptor nuclear translocator)
- ACE (angiotensin I converting enzyme)
- HLA-DQA1 (major histocompatibility complex, class II, DQ alpha 1)
- PMCH (pro-melanin concentrating hormone)
- MCHR1 (melanin concentrating hormone receptor 1)
- IFI30 (IFI30 lysosomal thiol reductase)
- PRO2268 (uncharacterized protein PRO2268)
- NOTCH1 (notch receptor 1)
- GSTT1 (glutathione S-transferase theta 1)
- TLR4 (toll like receptor 4)
- FBXO11 (F-box protein 11)
- NOS2 (nitric oxide synthase 2)
- MIA (MIA SH3 domain containing)
- COMT (catechol-O-methyltransferase)
- TP53 (tumor protein p53)
- XBP1 (X-box binding protein 1)
- CCN3 (cellular communication network factor 3)
- DDR1 (discoidin domain receptor tyrosine kinase 1)
- BCHE (butyrylcholinesterase)
- APEX1 (apurinic/apyrimidinic endodeoxyribonuclease 1)
- EDN1 (endothelin 1)
- TLR2 (toll like receptor 2)
- OPRL1 (opioid related nociceptin receptor 1)
- MIR196A2 (microRNA 196a-2)
- TYRP1 (tyrosinase related protein 1)
- STAT3 (signal transducer and activator of transcription 3)
- CCR5 (C-C motif chemokine receptor 5)
- GSTM1 (glutathione S-transferase mu 1)
- MSRB2 (methionine sulfoxide reductase B2)
- ITGB1 (integrin subunit beta 1)
- CTLA4 (cytotoxic T-lymphocyte associated protein 4)
- MX1 (MX dynamin like GTPase 1)
- PDGFRA (platelet derived growth factor receptor alpha)
- VDR (vitamin D receptor)
- DCT (dopachrome tautomerase)
- IS1 (Adolescent idiopathic scoliosis)
- UVRAG (UV radiation resistance associated)
- FURIN (furin, paired basic amino acid cleaving enzyme)
- IFNE (interferon epsilon)
- ACHE (acetylcholinesterase (Yt blood group))
